Gene list: GOBP_MATURATION_OF_SSU_RRNA_FROM_TRICISTRONIC_RRNA_TRANSCRIPT_SSU_RRNA_5_8S_RRNA_LSU_RRNA
Species: Mus musculus
Database: MSigDB 2026.2.Mm, GO biological process
Description: maturation of SSU-rRNA from tricistronic rRNA transcript (SSU-rRNA, 5.8S rRNA, LSU-rRNA)
Exact source: GO:0000462

Members (37):
Heatr1 Rps13 Utp18 Rrp9 Ercc2 Rpp40 Dcaf13 Pdcd11 Abt1 Tsr1 Utp23 Fcf1 Ngdn Nol10 Tsr2 Rrp36 Utp25 Gtf2h5 Bysl Rrs1 Rps16 Rcl1 Utp4 Pwp2 Noc4l
Kri1 Utp3 Utp20 Wdr46 Tbl3 Rps21 Utp6 Rps19 Slx9 Aatf Nop9 Wdr43
